Organism: Homo sapiens
Source: Harmonizome dataset GO Biological Process Annotations 2015
Set type: biological process

Genes (115):
- ALB (albumin)
- ANK3 (ankyrin 3)
- ANKRD13C (ankyrin repeat domain 13C)
- APOE (apolipoprotein E)
- ARHGAP21 (Rho GTPase activating protein 21)
- ARL2 (ARF like GTPase 2)
- ARL2BP (ARF like GTPase 2 binding protein)
- ASPM (assembly factor for spindle microtubules)
- ATP2A1 (ATPase sarcoplasmic/endoplasmic reticulum Ca2+ transporting 1)
- AURKB (aurora kinase B)
- AURKC (aurora kinase C)
- BBS4 (Bardet-Biedl syndrome 4)
- BCL3 (BCL3 transcription coactivator)
- BICD1 (BICD cargo adaptor 1)
- BICD2 (BICD cargo adaptor 2)
- BUB3 (BUB3 mitotic checkpoint protein)
- CAMSAP3 (calmodulin regulated spectrin associated protein family member 3)
- CAV1 (caveolin 1)
- CCDC22 (CCC complex scaffolding subunit CCDC22)
- CD4 (CD4 molecule)
- CENPE (centromere protein E)
- CEP20 (centrosomal protein 20)
- CEP350 (centrosomal protein 350)
- CEP43 (centrosomal protein 43)
- CEP57 (centrosomal protein 57)
- CEP57L1 (centrosomal protein 57 like 1)
- CHAMP1 (chromosome alignment maintaining phosphoprotein 1)
- CLASP1 (cytoplasmic linker associated protein 1)
- CLASP2 (cytoplasmic linker associated protein 2)
- DAG1 (dystroglycan 1)
- DBN1 (drebrin 1)
- EPB41L3 (erythrocyte membrane protein band 4.1 like 3)
- EZR (ezrin)
- FAF1 (Fas associated factor 1)
- FLNA (filamin A)
- FLNB (filamin B)
- FTH1 (ferritin heavy chain 1)
- G3BP2 (G3BP stress granule assembly factor 2)
- GAA (alpha glucosidase)
- GCC2 (GRIP and coiled-coil domain containing 2)
- GOLPH3 (golgi phosphoprotein 3)
- GOPC (golgi associated PDZ and coiled-coil motif containing)
- GPAA1 (glycosylphosphatidylinositol anchor attachment 1)
- GRIK5 (glutamate ionotropic receptor kainate type subunit 5)
- GSN (gelsolin)
- GYPA (glycophorin A (MNS blood group))
- HOOK3 (hook microtubule tethering protein 3)
- HSPA5 (heat shock protein family A (Hsp70) member 5)
- IL10 (interleukin 10)
- JUP (junction plakoglobin)
- KDELR1 (KDEL endoplasmic reticulum protein retention receptor 1)
- KDELR2 (KDEL endoplasmic reticulum protein retention receptor 2)
- KDELR3 (KDEL endoplasmic reticulum protein retention receptor 3)
- KNL1 (kinetochore scaffold 1)
- LATS1 (large tumor suppressor kinase 1)
- MDFI (MyoD family inhibitor)
- MORC3 (MORC family CW-type zinc finger 3)
- MXI1 (MAX interactor 1, dimerization protein)
- NDC80 (NDC80 kinetochore complex component)
- NFKBIA (NFKB inhibitor alpha)
- NFKBIE (NFKB inhibitor epsilon)
- NFKBIL1 (NFKB inhibitor like 1)
- NIN (ninein)
- NR5A1 (nuclear receptor subfamily 5 group A member 1)
- OS9 (OS9 endoplasmic reticulum lectin)
- PCM1 (pericentriolar material 1)
- PDIA2 (protein disulfide isomerase family A member 2)
- PDIA3 (protein disulfide isomerase family A member 3)
- PEX14 (peroxisomal biogenesis factor 14)
- PIP5K1C (phosphatidylinositol-4-phosphate 5-kinase type 1 gamma)
- PKD1 (polycystin 1, transient receptor potential channel interacting)
- PKD2 (polycystin 2, transient receptor potential cation channel)
- PML (PML nuclear body scaffold)
- POLR2M (RNA polymerase II subunit M)
- PSMD10 (proteasome 26S subunit, non-ATPase 10)
- RB1 (RB transcriptional corepressor 1)
- SCIN (scinderin)
- SEH1L (SEH1 like nucleoporin)
- SGO1 (shugoshin 1)
- SHANK1 (SH3 and multiple ankyrin repeat domains 1)
- SORL1 (sortilin related receptor 1)
- SPAG4 (sperm associated antigen 4)
- SPTBN4 (spectrin beta, non-erythrocytic 4)
- SRGN (serglycin)
- SRI (sorcin)
- SUFU (SUFU negative regulator of hedgehog signaling)
- SUN1 (Sad1 and UNC84 domain containing 1)
- SUN2 (Sad1 and UNC84 domain containing 2)
- SUN3 (Sad1 and UNC84 domain containing 3)
- SUN5 (Sad1 and UNC84 domain containing 5)
- SUPT7L (SPT7 like, STAGA complex subunit gamma)
- SYNE1 (spectrin repeat containing nuclear envelope protein 1)
- SYNE2 (spectrin repeat containing nuclear envelope protein 2)
- SYNE3 (spectrin repeat containing nuclear envelope family member 3)
- TACC3 (transforming acidic coiled-coil containing protein 3)
- TAF3 (TATA-box binding protein associated factor 3)
- TAF8 (TATA-box binding protein associated factor 8)
- TBCCD1 (TBCC domain containing 1)
- TEX14 (testis expressed 14, intercellular bridge forming factor)
- THRA (thyroid hormone receptor alpha)
- TLN1 (talin 1)
- TLN2 (talin 2)
- TMSB10 (thymosin beta 10)
- TMSB4X (thymosin beta 4 X-linked)
- TMSB4Y (thymosin beta 4 Y-linked)
- TONSL (tonsoku like, DNA repair protein)
- TOPORS (TOP1 binding arginine/serine rich protein, E3 ubiquitin ligase)
- TWF1 (twinfilin actin binding protein 1)
- TWF2 (twinfilin actin binding protein 2)
- UVRAG (UV radiation resistance associated)
- VPS13A (vacuolar protein sorting 13 homolog A)
- VPS13C (vacuolar protein sorting 13 homolog C)
- VPS13D (vacuolar protein sorting 13 homolog D)
- YWHAB (tyrosine 3-monooxygenase/tryptophan 5-monooxygenase activation protein beta)
- ZNF207 (zinc finger protein 207)

Set: maintenance of location in cell
Any process in which a substance or cellular entity, such as a protein complex or organelle, is maintained in a specific location within, or in the membrane of, a cell, and is prevented from moving elsewhere. (Gene Ontology, GO_0051651)
Link: http://amigo.geneontology.org/amigo/term/GO:0051651
